leptin receptor activity
Mus musculus, Gene Ontology annotations

Combining with the fat-cell specific hormone leptin and transmitting the signal from one side of the membrane to the other to initiate a change in cell activity.

Identifier: GO:0038021
Parent terms: is a cytokine receptor activity
Aspect: molecular function
Evidence codes: IEA electronic annotation; IMP mutant phenotype; ISO sequence orthology

Genes annotated directly (1):
- Lepr (leptin receptor): enables, IMP PMID:12594516; IEA; ISO
